# GTF3C2

Organism: Homo sapiens
Source: Enrichr library Transcription Factor PPIs
Set type: proteins that physically interact with the named protein or belong to its complex

Genes (16):
- EP300 (EP300 lysine acetyltransferase)
- ESR2 (estrogen receptor 2)
- FOXP3 (forkhead box P3)
- GRIA2 (glutamate ionotropic receptor AMPA type subunit 2)
- GTF3A (general transcription factor IIIA)
- GTF3C1 (general transcription factor IIIC subunit 1)
- GTF3C3 (general transcription factor IIIC subunit 3)
- GTF3C4 (general transcription factor IIIC subunit 4)
- GTF3C5 (general transcription factor IIIC subunit 5)
- GTF3C6 (general transcription factor IIIC subunit 6)
- MYC (MYC proto-oncogene, bHLH transcription factor)
- POLR3C (RNA polymerase III subunit C)
- RB1 (RB transcriptional corepressor 1)
- SMARCAD1 (SNF2 related chromatin remodeling ATPase with DExD box 1)
- TBP (TATA-box binding protein)
- UBC (ubiquitin C)
